Organism: Canis lupus familiaris
Source: Gene Ontology annotations
Aspect: biological process
Evidence codes: IEA electronic annotation

Genes annotated directly (3):
- ATOH7 (atonal bHLH transcription factor 7): involved in, IEA
- SMARCD3 (SWI/SNF related, matrix associated, actin dependent regulator of chromatin, subfamily d, member 3): involved in, IEA
- TGFB2 (transforming growth factor beta 2): involved in, IEA

Further genes annotated to more specific terms (19):
- RP1 (RP1 axonemal microtubule associated)
- RS1 (retinoschisin 1)
- CALB1 (calbindin 1)
- TFAP2B (transcription factor AP-2 beta)
- LHX1 (LIM homeobox 1)
- SAMD7 (sterile alpha motif domain containing 7)
- RPGRIP1L (RPGRIP1 like)
- NRL
- HIPK2 (homeodomain interacting protein kinase 2)
- PROM1 (prominin 1)
- RPGRIP1 (RPGR interacting protein 1)
- SOX9 (SRY-box transcription factor 9)
- USH1C (USH1 protein network component harmonin)
- CRB2 (crumbs cell polarity complex component 2)
- THY1 (Thy-1 cell surface antigen)
- RDH13 (retinol dehydrogenase 13)
- PTF1A (pancreas associated transcription factor 1a)
- ZHX2 (zinc fingers and homeoboxes 2)
- SDK2 (sidekick cell adhesion molecule 2)

GO term: neural retina development
The progression of the neural retina over time from its initial formation to the mature structure. The neural retina is the part of the retina that contains neurons and photoreceptor cells.
Identifier: GO:0003407
Parent terms: is a animal gross anatomical part developmental process; part of retina development in camera-type eye
Child terms with annotated genes: retina layer formation (8); amacrine cell differentiation (1); retinal bipolar neuron differentiation (1); camera-type eye photoreceptor cell differentiation (11)
